Organism: Homo sapiens
Source: Harmonizome dataset GeneRIF Biological Term Annotations
Set type: biological term
Association: gene-biological term associations from literature-supported statements describing functions of genes
Measurement: association by literature curation

Genes (2262):
A2M, A4GALT, AANAT, AATF, ABCA4, ABCB1, ABCB5, ABCB9, ABCC1, ABCC2, ABCC4, ABCC8, ABCD1, ABCG1, ABCG2, ABCG8, ABL1, ABO, ACADVL, ACAN, ACE, ACHE, ACKR1, ACO1, ACP1,
ACP3, ACP5, ACSF3, ACTA2, ACTB, ACTN3, ACTR1A, ACYP2, ADA, ADAM10, ADAM17, ADAM28, ADAM33, ADAMTS1, ADAMTS12, ADAMTS13, ADAMTS14, ADAMTS4, ADAMTS7, ADAMTS9, ADGRA2, ADGRG1, ADGRV1, ADH1B, ADH1C,
ADH7, ADIPOQ, ADIPOR1, ADIPOR2, ADM, ADORA2A, ADRA2A, ADRA2B, ADRB1, ADRB2, ADRB3, ADRM1, AFF1, AFF2, AFG3L2, AFP, AGER, AGO1, AGO2, AGO3, AGT, AGTR1, AGXT, AHR, AHSG,
AICDA, AIF1, AIFM1, AIP, AIPL1, AIRE, AKAP8L, AKT1, AKT2, ALAD, ALB, ALDH2, ALK, ALOX15B, ALOX5, ALOX5AP, ALPL, AMBP, AMELX, AMELY, AMER1, AMH, AMHR2, AMY1A, ANG,
ANGPT1, ANGPT2, ANGPTL1, ANGPTL4, ANK1, ANKH, ANKK1, ANKRD1, ANKRD11, ANO1, ANO5, ANO6, ANPEP, ANXA1, ANXA5, ANXA7, AOC1, AOC3, AP3D1, APAF1, APBB1, APC, APCS, APEX1, APLN,
APLNR, APOA1, APOA4, APOA5, APOB, APOBEC3F, APOBEC3G, APOC1, APOC2, APOC3, APOD, APOE, APOH, APOL1, APP, AQP1, AQP2, AQP3, AQP4, AQP5, AQP7, AQP9, AR, AREG, ARF6,
ARG2, ARHGAP45, ARHGDIA, ARHGEF1, ARHGEF3, ARID1A, ARL11, ARMC10, ARRB2, ARSG, AS3MT, ASPN, ATF1, ATF3, ATG16L1, ATL2, ATM, ATOX1, ATP10A, ATP1A1, ATP1A2, ATP1A3, ATP1B1, ATP1B2, ATP2A1,
ATP2A2, ATP2B4, ATP5PF, ATP6V1B1, ATP7A, ATP7B, ATRX, ATXN2, ATXN3, ATXN7, ATXN7L3, AURKA, AURKB, AVEN, AVPR1A, AXIN2, AXL, B2M, B4GALT1, BABAM2, BACE1, BACH2, BAD, BAG1, BAG3,
BAK1, BANK1, BAP1, BARX1, BAX, BBC3, BCHE, BCL11B, BCL2, BCL2L1, BCL2L11, BCL6, BCOR, BCR, BDKRB1, BDKRB2, BDNF, BEST1, BGLAP, BID, BIN1, BIRC5, BIRC7, BLCAP, BLID,
BLM, BMP2, BMP3, BMP4, BMP7, BMPR1B, BMPR2, BNIP3, BRAF, BRAP, BRCA1, BRCA2, BRD2, BRDT, BRF1, BRF2, BRMS1, BSG, BSND, BST2, BTK, BTLA, C1D, C1QBP, C3,
C4A, C4B, C4BPA, C5, C7, CA2, CA6, CA9, CACNA1A, CACNA1C, CACNA1G, CACNB4, CACNG2, CADM1, CALB2, CALCA, CALCR, CALCRL, CALHM1, CALR, CAMSAP2, CANX, CAPN1, CAPN10, CAPN3,
CAPN7, CAPNS1, CARD11, CARD8, CARTPT, CASC15, CASP1, CASP3, CASP6, CASP8, CASP9, CASQ1, CASQ2, CASR, CAT, CAV1, CAV3, CAVIN1, CBL, CBLB, CBS, CCK, CCKAR, CCKBR, CCL11,
CCL18, CCL19, CCL2, CCL21, CCL3, CCL3L1, CCL4, CCL4L1, CCL4L2, CCL5, CCL8, CCM2, CCN1, CCN2, CCNA1, CCNA2, CCNB1, CCNB3, CCND1, CCND3, CCNE1, CCP110, CCR2, CCR5, CCR7,
CD14, CD151, CD1D, CD2, CD200, CD209, CD24, CD247, CD274, CD276, CD28, CD34, CD36, CD37, CD38, CD3G, CD4, CD40, CD40LG, CD44, CD53, CD59, CD74, CD79A, CD79B,
CD80, CD82, CD86, CDA, CDC23, CDC25B, CDCP1, CDH1, CDH13, CDH2, CDH5, CDK2, CDK2AP1, CDK4, CDK5, CDK6, CDKAL1, CDKN1A, CDKN1B, CDKN2A, CDKN2B, CDKN2B-AS1, CDO1, CDX2, CEACAM1,
CEACAM5, CEBPA, CEBPD, CENPA, CENPH, CEP290, CERK, CES1, CES2, CETP, CFH, CFL2, CFTR, CHD7, CHD8, CHEK1, CHEK2, CHFR, CHGA, CHGB, CHI3L1, CHIC2, CHKB, CHN1, CHRDL2,
CHRFAM7A, CHRM1, CHRM3, CHRNA3, CHRNA4, CHRNA7, CHRNB2, CHRNB4, CHUK, CIAPIN1, CIDEA, CIITA, CILP2, CISD1, CKM, CKS1B, CLASP2, CLCA2, CLCN1, CLCNKA, CLCNKB, CLDN19, CLDN3, CLEC4C, CLEC4M,
CLEC7A, CLIC1, CLOCK, CLPTM1L, CLSPN, CLU, CMA1, CMYA5, CNBP, CNGA3, CNN1, CNOT3, CNP, CNR1, CNR2, CNTNAP2, COCH, COL11A2, COL18A1, COL1A1, COL1A2, COL2A1, COL3A1, COL4A5, COL7A1,
COMP, COMT, COQ2, COX5B, CP, CPB2, CPT1B, CPT2, CRB1, CREB1, CREM, CRHBP, CRHR1, CRLF2, CRP, CRTC1, CRYAA, CRYAB, CRYGC, CRYGD, CSF1R, CSF2, CSF3, CSF3R, CSK,
CSMD1, CSNK1D, CSNK2A1, CSNK2A2, CST3, CST6, CSTA, CSTB, CTC1, CTCF, CTLA4, CTNNB1, CTNND1, CTSB, CTSD, CTSE, CTSG, CTTN, CUL4A, CUX1, CX3CL1, CX3CR1, CXADR, CXCL1, CXCL10,
CXCL11, CXCL12, CXCL13, CXCL2, CXCL8, CXCL9, CXCR3, CXCR4, CXXC1, CYB5A, CYB5R3, CYBA, CYCS, CYGB, CYLD, CYP11A1, CYP11B2, CYP17A1, CYP19A1, CYP1A1, CYP1A2, CYP1B1, CYP21A2, CYP24A1, CYP26B1,
CYP27B1, CYP2A13, CYP2B6, CYP2C18, CYP2C19, CYP2C8, CYP2C9, CYP2D6, CYP2E1, CYP2R1, CYP3A4, CYP3A43, CYP3A5, CYP4V2, CYP7B1, CYSLTR1, DAB2, DAG1, DAOA, DAPK1, DAXX, DBH, DBN1, DCC, DCDC2,
DCK, DCLK1, DCN, DDAH2, DDC, DDIT3, DDR1, DDX39B, DEFA1, DEFA3, DEFA5, DEFA6, DEFB1, DEFB4A, DFFA, DFFB, DHCR7, DHX9, DICER1, DISC1, DKK1, DKK3, DLC1, DLG3, DLG5,
DLL4, DLX3, DLX4, DLX5, DMBT1, DMD, DMPK, DNAH1, DNM1, DNM1L, DNMBP, DNMT1, DNMT3A, DNMT3B, DOP1B, DPP10, DPP4, DPYD, DPYSL2, DRAM1, DRAXIN, DRD1, DRD2, DRD3, DRD4,
DRD5, DROSHA, DSC1, DSC2, DSC3, DSP, DTNBP1, DUX4L1, DVL3, DYNLL1, DYRK1A, DYSF, E2F1, EBAG9, ECE1, ECT2, EDN1, EDN3, EDNRA, EDNRB, EEA1, EED, EEF1A2, EFHC2, EGF,
EGFR, EGLN1, EGR1, EIF2AK2, EIF2AK3, EIF3E, EIF4A1, EIF4E, EIF4G1, EIF4H, ELAC2, ELANE, ELAVL1, EMD, EMP2, ENAM, ENG, ENO2, ENPP1, ENPP2, ENTPD1, EP300, EPAS1, EPB41, EPCAM,
EPHB4, EPHX1, EPHX2, EPO, EPOR, ERAS, ERBB2, ERBB3, ERBB4, ERCC1, ERCC2, ERCC3, ERCC5, ERCC6, ERG, ERVFRD-1, ERVW-1, ESM1, ESR1, ESR2, ESRRA, ETFA, ETS1, ETV6, EWSR1,
EXO1, EXT2, EZH2, F10, F12, F13A1, F2, F2R, F2RL1, F2RL3, F3, F5, F7, F8, FA2H, FAAH, FAF2, FAM107B, FAM167A, FANCD2, FAS, FASLG, FASN, FBLN7, FBN1,
FBXW7, FCER1A, FCGR2A, FCGR3A, FCGR3B, FCGRT, FCN2, FCN3, FCRL3, FDX2, FES, FEV, FEZ1, FGA, FGB, FGD1, FGF1, FGF10, FGF2, FGF21, FGF7, FGFR1, FGFR2, FGFR3, FHIT,
FIGLA, FIS1, FKBP5, FLCN, FLG, FLI1, FLOT1, FLT1, FLT3, FLVCR1, FMO3, FMR1, FN1, FNDC5, FOLH1, FOS, FOSB, FOXA1, FOXC1, FOXC2, FOXE1, FOXF2, FOXM1, FOXN3, FOXO1,
FOXP2, FOXP3, FPR1, FRA16D, FRZB, FSHR, FST, FSTL3, FTO, FUT2, FUT3, FUT8, FXN, FXYD5, FZD4, FZD6, G6PD, GABBR1, GABRA1, GABRA4, GABRA6, GABRB3, GABRG2, GAD1, GAD2,
GADD45A, GALT, GAPDH, GARS1, GAS6, GATA3, GATA4, GBA1, GBA3, GBE1, GC, GCG, GCGR, GCH1, GCK, GCKR, GCLC, GCM2, GDAP1, GDF6, GDF9, GEN1, GFAP, GFRA1, GFRA2,
GGN, GGT1, GGT2P, GH1, GHR, GHRL, GHSR, GINS2, GIP, GIPR, GJA1, GJA3, GJA5, GJA8, GJB1, GJB2, GJB6, GLA, GLCE, GLI1, GLI2, GLIPR1, GLIS1, GLMN, GNA11,
GNA12, GNA13, GNAI1, GNAI2, GNAI3, GNAQ, GNAS, GNB3, GNG7, GNRH1, GNRH2, GOLM1, GOT1, GP6, GPA33, GPC3, GPD1, GPER1, GPHN, GPR132, GPR143, GPR50, GPRASP1, GPRC5B, GPT,
GPX1, GPX4, GRB14, GRB2, GRIA1, GRIA2, GRIA3, GRIA4, GRIK2, GRIN1, GRIN2B, GRK2, GRM6, GRN, GSC, GSDMB, GSDME, GSK3B, GSN, GSR, GSTA1, GSTA2, GSTA4, GSTA5, GSTM1,
GSTM2, GSTM4, GSTP1, GSTT1, GTF2H2, GTF2H5, GUCY2D, GYPA, GZMB, H19, H2AX, H6PD, HADHA, HAMP, HAS1, HAS2, HAVCR1, HAVCR2, HBA1, HBA2, HBB, HBE1, HBEGF, HBG2, HBZ,
HCP5, HCST, HDAC1, HDAC2, HDAC3, HDAC4, HEPH, HES1, HES6, HEXA, HEXB, HEY1, HEY2, HFE, HGD, HGF, HHIP, HIF1A, HIPK2, HLA-A, HLA-B, HLA-C, HLA-DMB, HLA-DQA1, HLA-DQB1,
HLA-DRB1, HLA-E, HLA-F, HLA-G, HLF, HMCN1, HMGA1, HMGB1, HMGCR, HMGN5, HMOX1, HMOX2, HNF1A, HNF1B, HNF4A, HNMT, HNRNPA2B1, HNRNPD, HOTAIR, HOXA5, HOXA9, HOXA@, HOXB13, HOXC8, HOXD11,
HOXD12, HOXD13, HOXD3, HOXD4, HP, HPSE, HPSE2, HPX, HRAS, HRH1, HRH2, HRH4, HRNR, HSD11B1, HSD11B2, HSD17B1, HSD17B10, HSD3B1, HSD3B2, HSPA1A, HSPA5, HSPA6, HSPA8, HSPA9, HSPB1,
HSPB8, HSPD1, HTR1A, HTR1B, HTR2A, HTR2C, HTR3A, HTR3B, HTR6, HTT, HYAL1, HYAL2, IAPP, ICAM1, ID2, IDH1, IDH2, IDO1, IDS, IFIT1, IFIT2, IFITM3, IFNA1, IFNAR1, IFNAR2,
IFNB1, IFNG, IFNGR1, IFNGR2, IFNL3, IFT57, IGF1, IGF1R, IGF2, IGF2-AS, IGF2BP1, IGF2BP2, IGF2R, IGFALS, IGFBP1, IGFBP2, IGFBP3, IGFBP7, IGH, IGHE, IGHM, IHH, IKBKB, IKBKG, IL10,
IL10RB, IL11, IL12A, IL12B, IL13, IL15, IL15RA, IL17A, IL17F, IL18, IL1A, IL1B, IL1R1, IL1RN, IL2, IL20, IL21, IL22, IL23A, IL23R, IL25, IL2RA, IL3, IL31, IL32,
IL33, IL4, IL4R, IL5, IL6, IL6R, IL6ST, IL7, IL7R, IL9, ILF3, IMPDH1, IMPDH2, INHA, INHBB, INHBC, INPP5D, INPPL1, INS, INSIG1, INSIG2, INSL3, INSR, IRAK1, IRAK3,
IRF1, IRF3, IRF5, IRF6, IRS1, IRS2, ITGA1, ITGA2, ITGA5, ITGAL, ITGAM, ITGAV, ITGB1, ITGB3, ITGB4, ITLN1, ITPKA, ITPKB, IZUMO1, JAG1, JAG2, JAK1, JAK2, JAK3, JMJD1C,
JUN, JUP, KAT2B, KAT5, KAT6B, KCNB1, KCNE1, KCNH1, KCNH2, KCNJ1, KCNJ10, KCNJ11, KCNJ15, KCNJ2, KCNK18, KCNK3, KCNK5, KCNK9, KCNMA1, KCNN1, KCNN3, KCNQ1, KCNQ1OT1, KCTD5, KDM1A,
KDM4A, KDR, KEAP1, KEL, KHDRBS1, KIF21A, KIF2C, KIR2DL1, KIR2DL3, KIR2DL4, KIR2DS1, KIR2DS4, KIR3DL1, KIR3DS1, KISS1, KISS1R, KIT, KITLG, KL, KLF5, KLHL7, KLK1, KLK14, KLK2, KLK3,
KLK5, KLK7, KLKB1, KLRC1, KLRC2, KLRG1, KLRK1, KMT2A, KMT2E, KPNB1, KRAS, KRIT1, KRT10, KRT12, KRT14, KRT16, KRT17, KRT18, KRT19, KRT5, KRT6A, KRT75, KRT8, L1TD1, LACRT,
LAMA2, LAMB2, LAMP1, LAMP2, LARGE1, LAT, LATS2, LCAT, LCK, LCN2, LCT, LDLR, LEF1, LEP, LEPR, LGALS1, LGALS3, LGALS3BP, LGALS9, LGR4, LHB, LHCGR, LIFR, LIG4, LILRB1,
LILRB2, LILRB4, LIN28A, LIPA, LIPE, LIPH, LMAN1, LMNA, LNPEP, LOC100128356, LOX, LPA, LPIN1, LPL, LRP1, LRP5, LRRK2, LTA, LTBP1, LTBP2, LTC4S, LTF, LY75, LYN, LYPLAL1,
LYVE1, LYZ, MAD1L1, MAFF, MALT1, MAN2C1, MAOA, MAP1LC3A, MAP2K1, MAP2K2, MAP2K6, MAP3K1, MAP3K5, MAP4K3, MAPK1, MAPK14, MAPK3, MAPK8, MAPK9, MAPT, MATR3, MBD2, MBD4, MBD5, MBL2,
MC1R, MC3R, MC4R, MCAM, MCC, MCFD2, MCHR1, MCL1, MCM2, MCM5, MCM7, MCOLN3, MCPH1, MDC1, MDK, MDM2, MDM4, MECP2, MED1, MED12, MEFV, MEN1, MET, MFN2, MGA,
MGMT, MGP, MIB1, MICA, MICAL1, MICB, MID1, MIF, MIF4GD, MIR103A1, MIR103A2, MIR105-1, MIR105-2, MIR10B, MIR122, MIR133A1, MIR138-1, MIR141, MIR146A, MIR155, MIR181A2, MIR184, MIR193A, MIR193B, MIR196A1,
MIR200A, MIR200C, MIR206, MIR21, MIR210, MIR221, MIR224, MIR26B, MIR27A, MIR29A, MIR30B, MIR326, MIR331, MIR335, MIR34B, MIR373, MIR379, MIR423, MIR486-1, MIR596, MIR663A, MIR92A1, MIRLET7A1, MIRLET7A3, MITF,
MKI67, MKNK1, MLANA, MLH1, MME, MMP1, MMP2, MMP26, MMP3, MMP7, MMP8, MMP9, MOG, MPL, MPO, MRC1, MRE11, MRTFA, MRTFB, MS4A1, MSH2, MSH3, MSH6, MSLN, MSRA,
MST1R, MSTN, MSX1, MT-ATP6, MT-ND1, MT-ND4, MT-TL2, MT-TM, MT1A, MT2A, MTA1, MTAP, MTCH2, MTHFD1, MTHFD2, MTHFR, MTOR, MTR, MTRR, MUC1, MUC2, MUC4, MUC5AC, MUC5B, MUS81,
MUTYH, MVP, MX1, MYC, MYCN, MYD88, MYG1, MYH11, MYL2, MYLK, MYO1C, MYO9B, MYOC, MYOCD, MYPN, MZF1, NAA10, NAA11, NACC1, NAIP, NALCN, NAMPT, NANOG, NAPA, NAPSA,
NAT1, NAT2, NBN, NCAM1, NCAN, NCF1, NCOA1, NCOA3, NCR1, NCR3, NCSTN, NDP, NDUFV1, NEFL, NEGR1, NEIL1, NEK1, NEK2, NEK7, NEK9, NELL2, NES, NEU3, NEWENTRY, NEXMIF,
NF1, NF2, NFE2L2, NFKB1, NFRKB, NGB, NGF, NGFR, NHEJ1, NHERF1, NICOL1, NID2, NIFK, NIPBL, NKX2-1, NKX2-3, NKX2-5, NLRP3, NNAT, NOD1, NOD2, NODAL, NOS1, NOS1AP, NOS2,
NOS3, NOTCH1, NOTCH2, NOX1, NPC1, NPC2, NPHP1, NPHS1, NPM1, NPPB, NPR1, NPR3, NPRL2, NPTX2, NPY, NQO1, NQO2, NR0B1, NR0B2, NR1H3, NR1I2, NR1I3, NR2E1, NR2F2, NR3C1,
NR3C2, NR5A1, NRAS, NRG1, NRG3, NRGN, NRP1, NRXN1, NSD2, NT5C2, NT5C3A, NTN1, NTNG2, NTRK1, NTRK2, NTS, NUCLEOLIN, NUMA1, NUP98, OCA2, OCRL, ODC1, OFD1, OGG1, OGT,
OLIG2, OLR1, OMG, OPA1, OPCML, OPRK1, OPRM1, OPTN, OR10G4, ORM1, ORM2, OSBPL11, OSBPL8, OSM, OSMR, OTX2, OXTR, P2RX7, P2RY12, P2RY14, PACRG, PADI2, PADI4, PAGR1, PAH,
PAK1, PALB2, PALM2AKAP2, PANK2, PARK7, PARP1, PARVB, PAX3, PAX4, PAX6, PAX8, PAX9, PBRM1, PBX4, PCDH17, PCGF2, PCLAF, PCNA, PCSK1, PCSK2, PCSK9, PDCD1, PDCD10, PDCD1LG2, PDCD4,
PDCD6IP, PDE4A, PDE4D, PDE6B, PDGFB, PDGFRA, PDGFRB, PDIA2, PDIA3, PDIA6, PDK1, PDK3, PDPN, PDX1, PDZK1IP1, PEBP1, PECAM1, PELO, PEMT, PEPD, PER1, PER2, PER3, PEX5, PF4,
PFN1, PGA3, PGAM4, PGC, PGF, PGR, PHB1, PHEX, PHF11, PHF8, PHIP, PHOX2B, PHYHIP, PIAS1, PICALM, PICK1, PIK3CA, PIK3R1, PIM1, PIN1, PINK1, PITX1, PKLR, PKM, PKN2,
PKP2, PLA2G2A, PLA2G5, PLA2G7, PLAAT3, PLAGL1, PLAU, PLAUR, PLCB3, PLCH2, PLD2, PLIN1, PLIN2, PLIN4, PLK1, PLK2, PLP1, PMAIP1, PMEL, PML, PMP22, PMS2, PNPLA2, PNPLA3, POLB,
POLE, POLG, POLH, POLL, POMC, POMT2, POMZP3, PON1, POR, POSTN, POU2AF1, POU2F1, POU3F2, POU3F4, POU5F1, PPARA, PPARD, PPARG, PPARGC1A, PPBP, PPID, PPP1CC, PPP3CC, PPP3R1, PPP4R3A,
PRAM1, PRAME, PRDM1, PRDM2, PRDM9, PRDX1, PRDX5, PRELP, PREP, PRF1, PRKAA2, PRKAR1A, PRKCA, PRKCB, PRKCH, PRKCQ, PRKDC, PRKG1, PRKG2, PRKN, PRL, PRLR, PRNP, PROC, PRODH,
PROK1, PROM1, PROX1, PROZ, PRPF31, PRPF40A, PRPH2, PRSS1, PRTFDC1, PRTN3, PSEN1, PSEN2, PSIP1, PSMB4, PSMB8, PSMB9, PTCH1, PTEN, PTGDR, PTGER2, PTGER3, PTGER4, PTGIR, PTGS1, PTGS2,
PTH, PTK2, PTMA, PTPA, PTPN11, PTPN2, PTPN22, PTPN6, PTPRB, PTPRC, PTPRD, PTPRN, PTTG1, PTX3, PUM1, PUM2, PXK, PYCARD, PYY, QRFP, RAB6B, RAC1, RAC2, RACGAP1, RACK1,
RAD51, RAD51B, RAD51C, RAD51D, RAMP1, RARA, RARB, RASGEF1B, RASSF1, RASSF2, RAX, RB1, RBFOX2, RBP4, RCAN1, RDH12, RECQL, REEP1, REG1A, REG3A, REL, RELA, RELN, REN, REST,
RET, RETN, RFK, RGS4, RGS5, RHBDF2, RHD, RHO, RHOA, RHOB, RHOH, RHOV, RLN2, RMRP, RNASE1, RNASE3, RNF148, RNF20, RNF40, RNLS, ROMO1, ROR2, RORA, ROS1, RP1L1,
RPA2, RPE65, RPGR, RPLP2, RPS14, RPS19, RPS6KA1, RPS6KB1, RPS6KB2, RRM1, RRM2, RS1, RTEL1, RTN4, RTN4R, RUNX1, RUNX1T1, RUNX2, RUNX3, RXRA, RXRB, RYR1, RYR2, RYR3, S100A1,
S100A2, S100A4, S100A5, S100A6, S100A8, S100B, SAA1, SACK1H, SAG, SAMM50, SAMSN1, SARM1, SCARB1, SCD, SCG2, SCGB2A2, SCN1A, SCN2A, SCN4A, SCN5A, SCN8A, SCN9A, SCNN1A, SDC1, SDHA,
SDHB, SDHD, SEC24C, SEC63, SELE, SELENOP, SELENOS, SELP, SELPLG, SERBP1, SERF1A, SERPINA1, SERPINA10, SERPINA12, SERPINA6, SERPINB2, SERPINB5, SERPINC1, SERPINE1, SERPINF1, SF3B1, SFRP1, SFRP5, SFTPA1, SFTPC,
SFTPD, SGCA, SGK1, SGO1, SHBG, SHH, SHMT1, SHOX, SIAH1, SIAH2, SIGMAR1, SIM1, SIPA1L1, SIRT1, SIRT6, SIX2, SKIC2, SKP2, SLAMF1, SLC10A2, SLC10A4, SLC11A1, SLC11A2, SLC12A2, SLC12A3,
SLC12A4, SLC16A1, SLC16A2, SLC16A4, SLC16A7, SLC17A1, SLC19A1, SLC1A3, SLC22A4, SLC22A5, SLC24A5, SLC25A14, SLC26A1, SLC26A4, SLC28A2, SLC28A3, SLC29A1, SLC29A2, SLC29A4, SLC2A1, SLC2A10, SLC2A3, SLC2A4, SLC2A9, SLC30A1,
SLC30A4, SLC30A6, SLC30A8, SLC34A3, SLC3A2, SLC40A1, SLC41A1, SLC4A1, SLC4A11, SLC4A5, SLC5A5, SLC67A1, SLC6A3, SLC6A4, SLC9A9, SLITRK1, SMAD3, SMAD4, SMAD7, SMARCA4, SMARCB1, SMC1A, SMG1, SMN1, SMO,
SMPDL3A, SNAI1, SNAI2, SNAP25, SNCA, SNCB, SNRNP70, SNRPN, SNX1, SNX4, SNX6, SNX8, SOCS1, SOCS3, SOD1, SOD2, SOD3, SORL1, SORT1, SOST, SOX10, SOX2, SOX9, SP1, SP4,
SPARC, SPAST, SPDEF, SPG11, SPHK1, SPI1, SPINK1, SPINK5, SPN, SPOP, SPP1, SPRY1, SPRY2, SPRY3, SPRY4, SPTAN1, SRC, SRD5A1, SRD5A2, SREBF1, SRR, SRSF10, SRY, SSTR1, SSTR2,
SSTR3, SSTR5, ST14, STAR, STAT1, STAT3, STAT4, STAT5A, STAT5B, STAT6, STC1, STK11, STK25, STMN1, STRA6, STUB1, SULT1A1, SULT1A3, SULT1E1, SULT2A1, SUMO2, SUMO4, SUN1, SYK, SYP,
TAC1, TACR1, TACR3, TAF1, TAF15, TAF6, TAF9, TAFAZZIN, TAGLN, TAL2, TAP1, TAP2, TAPBP, TARDBP, TBX1, TBX21, TBX22, TBX3, TBXA2R, TBXAS1, TCERG1, TCF3, TCF4, TCF7, TCF7L2,
TCL1A, TCOF1, TDO2, TDP1, TDP2, TEK, TERC, TERF2, TERF2IP, TERT, TES, TET2, TF, TFAP2A, TFAP2B, TFCP2, TFEB, TFPI, TFPI2, TFRC, TG, TGFA, TGFB1, TGFB2, TGFB3,
TGFBI, TGFBR2, TGFBR3, TGIF2LX, TGIF2LY, TGM1, TGM2, THBD, THBS1, THEMIS2, THRAP3, THRB, THY1, TIE1, TIMELESS, TIMM10, TIMP1, TIMP2, TIMP3, TINF2, TIPIN, TK2, TKTL1, TLR1, TLR10,
TLR2, TLR3, TLR4, TLR5, TLR6, TLR7, TLR8, TLR9, TMEM18, TMPO, TMPRSS2, TMPRSS6, TNC, TNF, TNFAIP3, TNFAIP6, TNFRSF10B, TNFRSF11B, TNFRSF13B, TNFRSF17, TNFRSF1A, TNFRSF1B, TNFRSF25, TNFRSF4, TNFRSF6B,
TNFRSF8, TNFRSF9, TNFSF10, TNFSF11, TNFSF12, TNFSF13, TNFSF13B, TNFSF14, TNFSF15, TNFSF4, TNIP1, TNNI3, TNS3, TNXB, TOLLIP, TOM1, TOMM40, TOP2A, TOR1A, TP53, TP53BP1, TP53INP1, TP63, TP73, TPH2,
TPM1, TPMT, TPSAB1, TPSB2, TPT1, TRA, TRA2B, TRAF1, TRAF2, TRAF3, TRAIP, TRAPPC2, TREM2, TRG, TRG-CCC1-1, TRIM21, TRIM27, TRIM37, TRIM39-RPP21, TRIM41, TRIM5, TRPA1, TRPC1, TRPC3, TRPM7,
TRPV1, TRPV4, TSC1, TSC22D1, TSG101, TSHB, TSHR, TSKU, TTR, TUB, TUBB3, TUFM, TWIST1, TWNK, TYMP, TYMS, TYR, UBA1, UBA6, UBE2C, UBE2D3, UBE2I, UBE2Q2, UBE3A, UBIAD1,
UBQLN1, UBQLN2, UBTF, UCHL1, UCP2, UCP3, UFD1, UGDH, UGT1A1, UGT1A6, UGT1A7, UGT1A9, UGT2B15, UGT2B17, UGT2B7, UHRF1, UMOD, UMPS, UNC13D, UNC5C, UROS, USF1, USP21, UTS2, VCAM1,
VCAN, VCP, VCX3A, VDR, VEGFA, VEGFB, VEGFC, VHL, VIM, VKORC1, VNN1, VPS4B, VSNL1, VTCN1, VWF, WAS, WDR77, WFDC2, WIF1, WIPF2, WNT1, WNT10A, WNT3, WNT3A, WNT7A,
WRN, WT1, WWC1, WWOX, WWTR1, XBP1, XIAP, XIST, XPC, XRCC1, XRCC3, XRCC4, XRCC5, XRCC6, XYLT1, YAP1, YWHAG, YWHAQ, YY1, YY1AP1, ZBTB33, ZBTB7A, ZCRB1, ZEB1, ZEB2,
ZFHX3, ZFYVE16, ZMAT4, ZMYND10, ZNF217, ZNF331, ZNF423, ZP1, ZP2, ZP3, ZP4, ZSCAN18

Gene list: observed
